Organism: Mus musculus
Source: MSigDB 2026.2.Mm, GO biological process

Members (7):
Esr1, Fshr, Bcl2l2, Bax, Acvr2a, Esr2, Fshb

Set: GOBP_SERTOLI_CELL_PROLIFERATION
Sertoli cell proliferation
Exact source: GO:0060011
